microRNA set: UGGUUAC
Species: Arabidopsis thaliana
Database: miEAA, miRBase Seed family mature

microRNAs (1):
- ath-miR774a
